Tat-mediated elongation of the HIV-1 transcript
Homo sapiens, Harmonizome dataset Reactome Pathways 2024

Link: https://reactome.org/PathwayBrowser/#/R-HSA-167246
Set type: pathway
Association: protein-pathway associations from curated pathways
Measurement: association by literature curation

Genes (43):
SUPT16H, NCBP2, NCBP1, NELFA, POLR2G, CCNH, GTF2H1, CDK7, NELFE, POLR2A, SUPT5H, ELOB, GTF2H2, SSRP1, GTF2H5, POLR2D, POLR2J, GTF2F2, POLR2E, MNAT1, ELOA, CDK9, CCNT1, CTDP1, NELFCD,
POLR2H, NELFB, ELOA2, ERCC2, GTF2H3, ELL, ERCC3, POLR2C, POLR2F, SUPT4H1, GTF2F1, TCEA1, GTF2H4, POLR2B, POLR2K, POLR2I, ELOC, POLR2L
